hydroquinone
Homo sapiens, DSigDB

Evidence: text mining of abstracts

Genes named with it (25):
- ACKR5 (atypical chemokine receptor 5): PMID 22465845, 22465845, 21386905, 21386905, 20946948, 22302391
- ATP8A2 (ATPase phospholipid transporting 8A2): PMID 22914986, 24418719, 23333614, 22940066, 22904323, 24860925
- CASP3 (caspase 3): PMID 23239856, 22569379, 20946948, 21889493, 22302391, 23994029
- CYCS (cytochrome c, somatic): PMID 20972761, 21738733, 22221911, 19895641, 20972762, 20496909
- CYP2C8 (cytochrome P450 family 2 subfamily C member 8): PMID 21402134, 21402134, 23278103, 20026093, 22613176, 21177985
- DECR1 (2,4-dienoyl-CoA reductase 1): PMID 22633415, 20424175, 20049512, 24269309, 20304045, 20419722
- FOXC2 (forkhead box C2): PMID 20831589, 22304305, 20419722, 22500029, 20448867, 22467789
- HBB (hemoglobin subunit beta): PMID 21315900, 24709103, 23022512, 21414390, 23973255, 20034486
- HEBP1 (heme binding protein 1): PMID 23454127, 22001310, 22732183, 23892355, 21059386, 24940030
- HSD17B6 (hydroxysteroid 17-beta dehydrogenase 6): PMID 21556055, 25007396, 20206595, 23313414, 22458729, 20529691
- LDHA (lactate dehydrogenase A): PMID 24422491, 24677108, 22569379, 24451020, 23994029
- MPO (myeloperoxidase): PMID 22100766, 20709520, 22960006, 22151932, 22063526, 24274271
- MT-CYB (mitochondrially encoded cytochrome b): PMID 21454570, 24009094, 22798450, 23688079, 20496909, 22282497
- NDUFA5 (NADH:ubiquinone oxidoreductase subunit A5): PMID 23512792, 24838175, 20487270, 22510388, 23333614, 23865001
- OPTN (optineurin): PMID 21738733, 21518899, 21484209, 19895641, 24146625, 21378180
- PDC (phosducin): PMID 23176457, 24466040, 23176465, 21378180, 22458729, 22363328
- RHO (rhodopsin): PMID 22569379, 21386905, 24269309, 24053669, 23994029, 23559866
- ROS1 (ROS proto-oncogene 1, receptor tyrosine kinase): PMID 20462348, 22357534, 21351627, 23333614, 22488607, 24709103
- SLC26A1 (solute carrier family 26 member 1): PMID 24915188, 22209713, 21551015, 21551015, 23865001, 22268123
- SLC7A1 (solute carrier family 7 member 1): PMID 24102260, 21621212, 23134995, 24486503, 24501641, 20026093
- SOD1 (superoxide dismutase 1): PMID 22198225, 22357534, 21261281, 22237920, 22580158, 23085029
- TAS2R62P (taste 2 receptor member 62, pseudogene): PMID 22800463, 24297896, 22103567, 20466541, 21561081, 21131361
- TNF (tumor necrosis factor): PMID 25064241, 25064241, 20117936, 22414385, 22717997, 20970411
- TRAPPC9 (trafficking protein particle complex subunit 9): PMID 21392960, 23910964, 23669709, 22039782, 24641845
- TYR (tyrosinase): PMID 23671910, 23542677, 24189417, 24402285, 24767847, 23796767
